muscle glycogen storage disease
Drosophila melanogaster, Alliance of Genome Resources disease annotations

A glycogen storage disease charaterized by childhood-onset condition with exercise intolerance, arrhythmia, cardiomyopathy, and sudden death that has material basis in homozygous mutation in the GYS1 gene which encodes muscle glycogen synthase, on chromosome 19q13.

Identifier: DOID:0061272
Synonyms: Glycogen Storage Disease 0, Muscle; GLYCOGEN STORAGE DISEASE DUE TO MUSCLE AND HEART GLYCOGEN SYNTHASE DEFICIENCY; GSD 0b; GSD0B; GYS1-RELATED CONDITION; Muscle Glycogen Synthase Deficiency
Parent terms: is a autosomal recessive disease; is a glycogen storage disease
Evidence codes: IEA electronic annotation

Associated genes (1):
- Glys (Glycogen synthase): implicated via orthology, IEA based on GYS1 (Hsa)
